Disease: intellectual developmental disorder, autosomal recessive 56
Species: Homo sapiens
Database: GenCC gene-disease validity submissions
Identifier: MONDO:0014930

Genes (1):
- ZC3H14 (zinc finger CCCH-type containing 14): limited (autosomal dominant, Ambry Genetics); limited (autosomal recessive, Labcorp Genetics (formerly Invitae)) PMID:21734151 PMID:27563065; moderate (autosomal recessive, PanelApp Australia) PMID:21734151 PMID:28666327
